Phenelzine
Homo sapiens, Enrichr library MAGMA Drugs and Diseases

Set type: genes mapped to variants associated with a trait
Resource: https://github.com/nybell/drugsets/tree/main/DATA/GENESETS

Genes (17):
- MAOA (monoamine oxidase A)
- GAD2 (glutamate decarboxylase 2)
- SLC6A2 (solute carrier family 6 member 2)
- CYP3A4 (cytochrome P450 family 3 subfamily A member 4)
- EHMT2 (euchromatic histone lysine methyltransferase 2)
- SLC6A3 (solute carrier family 6 member 3)
- AOC3 (amine oxidase copper containing 3)
- CYP2C19 (cytochrome P450 family 2 subfamily C member 19)
- RAB9A (RAB9A, member RAS oncogene family)
- CYP2C8 (cytochrome P450 family 2 subfamily C member 8)
- ABAT (4-aminobutyrate aminotransferase)
- SLC6A4 (solute carrier family 6 member 4)
- MAOB (monoamine oxidase B)
- GPT2 (glutamic--pyruvic transaminase 2)
- GPT (glutamic--pyruvic transaminase)
- CYP2D6 (cytochrome P450 family 2 subfamily D member 6 (gene/pseudogene))
- CYP1A2 (cytochrome P450 family 1 subfamily A member 2)
